phosphatidylcholine metabolic process
Homo sapiens, Gene Ontology annotations

The chemical reactions and pathways involving phosphatidylcholines, any of a class of glycerophospholipids in which the phosphatidyl group is esterified to the hydroxyl group of choline. They are important constituents of cell membranes.

Identifier: GO:0046470
Synonyms: phosphatidylcholine metabolism
Parent terms: is a glycerophospholipid metabolic process
Child terms with annotated genes: phosphatidylcholine biosynthetic process (24); phosphatidylcholine catabolic process (13); phosphatidylcholine acyl-chain remodeling (15); phosphatidylethanolamine acyl-chain remodeling (12)
Aspect: biological process
Evidence codes: IBA biological aspect of ancestor; IDA direct assay; IEA electronic annotation; IMP mutant phenotype; ISS sequence or structural similarity

Genes annotated directly (18):
- STARD7 (StAR related lipid transfer domain containing 7): involved in, IDA (part of inner mitochondrial membrane organization) PMID:29301859
- PLA2G10 (phospholipase A2 group X): involved in, IDA PMID:12359733; IDA PMID:16146426; IDA PMID:16962371; IBA; 1 more
- PCYT1B (phosphate cytidylyltransferase 1B, choline): involved in, IEA
- PON1 (paraoxonase 1): involved in, IDA PMID:15721011
- LCAT (lecithin-cholesterol acyltransferase): involved in, IDA PMID:15654758; IDA PMID:26195816
- PLA2G3 (phospholipase A2 group III): involved in, IDA PMID:28947740; IEA
- PLA2G2D (phospholipase A2 group IID): involved in, IDA PMID:10681567; IBA; IEA
- PLA2G15 (phospholipase A2 group XV): involved in, IDA PMID:29724779; IBA; IEA
- PNPLA6 (patatin like domain 6, lysophospholipase): involved in, IEA
- ABCA3 (ATP binding cassette subfamily A member 3): involved in, IMP PMID:17574245; IMP PMID:28887056; ISS; IEA
- PLA2G2A (phospholipase A2 group IIA): involved in, IDA PMID:25082876; IBA; IEA
- ABHD3 (abhydrolase domain containing 3, phospholipase): involved in, IMP PMID:21926997; IBA; IEA
- PLAAT1 (phospholipase A and acyltransferase 1): involved in, IDA PMID:21880860
- PLA2G1B (phospholipase A2 group IB): involved in, IDA PMID:17603006; IDA PMID:7060561; IBA; IEA
- PLA2G2F (phospholipase A2 group IIF): involved in, IBA
- APOA4 (apolipoprotein A4): involved in, IDA PMID:1935934
- CETP (cholesteryl ester transfer protein): involved in, IDA PMID:2833496; IBA
- PCYT1A (phosphate cytidylyltransferase 1A, choline): involved in, IEA

Genes annotated directly: involved in, IBA; IEA (4):
- OC90 (otoconin 90)
- PLA2G2C (phospholipase A2 group IIC)
- PLA2G2E (phospholipase A2 group IIE)
- PLA2G5 (phospholipase A2 group V)

Further genes annotated to more specific terms (45):
PLA2G6, SLC44A4, SLC44A3, LPGAT1, CHKB, PLA2G4C, CHAT, LPCAT2, CHPT1, CEPT1, PNPLA7, LPCAT4, STARD10, SLC44A2, SLC44A1, CHKA, APOA2, MBOAT7, LIPC, DBI, ABHD4, PLA2G4B, PLAAT4, ENPP2, PLA2G4A,
PLAAT2, GDPD3, PNPLA8, PLB1, APOA1, MBOAT2, MBOAT1, PLA2G7, LPCAT1, MFSD2A, GPAT4, LPCAT3, NR1H2, SLC44A5, PNLIPRP2, PEMT, PCTP, PLAAT3, NR1H3, TMEM86B
